budesonide
Homo sapiens, DSigDB

Evidence: approved drug, ChEMBL activity

Targets (5):
- CYP1A2 (cytochrome P450 family 1 subfamily A member 2)
- CYP2C19 (cytochrome P450 family 2 subfamily C member 19)
- CYP2C9 (cytochrome P450 family 2 subfamily C member 9)
- CYP2D6 (cytochrome P450 family 2 subfamily D member 6 (gene/pseudogene))
- CYP3A4 (cytochrome P450 family 3 subfamily A member 4): Potency 7943.3 nM
